microRNA set: IFT140
Species: Homo sapiens
Database: miEAA, miRTarBase mature

microRNAs (9):
- hsa-miR-22-3p
- hsa-miR-3681-5p
- hsa-miR-4633-3p
- hsa-miR-558
- hsa-miR-6080
- hsa-miR-6500-5p
- hsa-miR-6849-5p
- hsa-miR-6874-5p
- hsa-miR-93-3p
